Organism: Homo sapiens
Source: MSigDB 2026.2.Hs, GO biological process

Members (72):
ACER1 ADCY1 ADCY8 ADD1 ADGRV1 AKR1C3 ALOX15 ALOX5AP ASPH BRAF CACYBP CAMK2D CAPN3 CARF CHP2 CLIC4 CPNE1 CPNE2 CPNE3 CPNE4 CPNE5 CPNE6 CPNE7 CPNE8 CPNE9
CRHBP DPEP1 ECT2 EDN1 EEF2K ENDOG GUCA1A GUCA1ANB-GUCA1A GUCA1B GUCA1C HPCA INHBB IQGAP1 ITPKA ITPKB ITPKC KCNB1 KCNH1 LCE1D LGMN MCOLN1 MEF2A MEF2C MICU1 MICU2
MICU3 NEUROD2 NLGN1 NRXN1 PKD2 PLCG2 PPIF PRKAA1 PRKAA2 RASA4 RASA4B RASAL1 RASGRP2 RYR1 RYR3 SCN5A SLC25A24 SMPD1 SYT1 TRPM2 TUBA1A WNT5A

Gene list: GOBP_CELLULAR_RESPONSE_TO_CALCIUM_ION
cellular response to calcium ion
Exact source: GO:0071277
